increased N-acetyl-D-glucosaminate level during G0
Schizosaccharomyces pombe, PomBase single-locus phenotype annotations

A cell phenotype in which the amount of N-acetyl-D-glucosaminate measured in a cell is higher than normal when the cell is in G0 phase.

Identifier: FYPO:0002950
Synonyms: increased N-acetyl-D-glucosaminate level during cell quiescence; increased N-acetyl-D-glucosaminate level during quiescence
Parent terms: is a increased level of substance in cell during G0

Genes whose perturbation gives this phenotype (1):
- klf1 (DNA-binding transcription factor, zf-fungal binuclear cluster type Klf1): klf1delta (deletion, Substance quantification) PMID:24167631
